# gonadal dysgenesis

Organism: Drosophila melanogaster
Source: Alliance of Genome Resources disease annotations
Evidence codes: IEA electronic annotation

A disorder of sexual development that is characterized by a progressive loss of germ cells on the developing gonads of an embryo.

Associated genes (3):
- cv-c (crossveinless c): implicated, CEA (cv-c<C524>) PMID:36326091; CEA (P{UAS-cv-c.ΔSTART.Venus}unspecified) PMID:36326091 | implicated via orthology, IEA based on STARD8 (Hsa)
- ftz-f1 (ftz transcription factor 1): implicated via orthology, IEA based on Nr5a1 (Rno)
- Set (Set): implicated via orthology, IEA based on TSPYL1 (Hsa)

Further genes annotated to more specific terms (36):
Alp1, Alp10, Alp11, Alp12, Alp2, Alp4, Alp5, Alp6, Alp7, Alp8, Alp9, ARY, Brca2, CG10638, CG10863, CG7488, CG9436, ClpP, Fancl, hh, HisRS, Hr96, kz, Lam, LamC,
LeuRS-m, Lgr1, Mfe2, mRpS22, mRpS29, mtDNA-helicase, Nup107, phu, Sox100B, svp, ush

Identifier: DOID:14447
Synonyms: gonadal agenesis; gonadal dysgenesis syndrome
Parent terms: is a disorder of sexual development; is a hypogonadism
Child terms with annotated genes: Perrault syndrome (7); dilated cardiomyopathy-hypergonadotropic hypogonadism syndrome (2); 46,XX sex reversal (3); 46,XY complete gonadal dysgenesis (21); 46 XX gonadal dysgenesis (6); Turner syndrome (1)
